Gene set: proprotein
Species: Homo sapiens
Database: Harmonizome dataset GeneRIF Biological Term Annotations
Set type: biological term
Association: gene-biological term associations from literature-supported statements describing functions of genes
Measurement: association by literature curation

Genes (43):
- ADAMTS4 (ADAM metallopeptidase with thrombospondin type 1 motif 4)
- ADAMTS5 (ADAM metallopeptidase with thrombospondin type 1 motif 5)
- ADGRB1 (adhesion G protein-coupled receptor B1)
- ANGPTL3 (angiopoietin like 3)
- APOA1 (apolipoprotein A1)
- APOB (apolipoprotein B)
- BACE1 (beta-secretase 1)
- EGF (epidermal growth factor)
- EGFR (epidermal growth factor receptor)
- FGF23 (fibroblast growth factor 23)
- FURIN (furin, paired basic amino acid cleaving enzyme)
- GALNT3 (polypeptide N-acetylgalactosaminyltransferase 3)
- GOLM1 (golgi membrane protein 1)
- HAMP (hepcidin antimicrobial peptide)
- HJV (hemojuvelin BMP co-receptor)
- IL1B (interleukin 1 beta)
- LDLR (low density lipoprotein receptor)
- LPL (lipoprotein lipase)
- LTBP2 (latent transforming growth factor beta binding protein 2)
- LTBP3 (latent transforming growth factor beta binding protein 3)
- MMP14 (matrix metallopeptidase 14)
- MMP2 (matrix metallopeptidase 2)
- MYH9 (myosin heavy chain 9)
- PAX6 (paired box 6)
- PCSK1 (proprotein convertase subtilisin/kexin type 1)
- PCSK2 (proprotein convertase subtilisin/kexin type 2)
- PCSK5 (proprotein convertase subtilisin/kexin type 5)
- PCSK6 (proprotein convertase subtilisin/kexin type 6)
- PCSK7 (proprotein convertase subtilisin/kexin type 7)
- PCSK9 (proprotein convertase subtilisin/kexin type 9)
- PHEX (phosphate regulating endopeptidase X-linked)
- PIANP (PILR alpha associated neural protein)
- PLA2G10 (phospholipase A2 group X)
- PLXNB1 (plexin B1)
- PLXNB2 (plexin B2)
- PMEL (premelanosome protein)
- PPARA (peroxisome proliferator activated receptor alpha)
- PTPRK (protein tyrosine phosphatase receptor type K)
- SFTPC (surfactant protein C)
- SREBF1 (sterol regulatory element binding transcription factor 1)
- SREBF2 (sterol regulatory element binding transcription factor 2)
- TLR7 (toll like receptor 7)
- TMPRSS6 (transmembrane serine protease 6)
